metallopeptidase activity (GO:0008237)
Rattus norvegicus, miEAA, GO Annotations indirect mature

microRNAs (8):
- rno-miR-125a-5p
- rno-miR-190a-5p
- rno-miR-290
- rno-miR-664-3p
- rno-miR-132-3p
- rno-miR-27b-3p
- rno-miR-29b-3p
- rno-miR-338-3p
